Disease: amyotrophic lateral sclerosis type 10
Species: Mus musculus
Database: Alliance of Genome Resources disease annotations
Description: An amyotrophic lateral sclerosis that has material basis in mutation in the TARDBP gene on chromosome 1.
Identifier: DOID:0060201
Synonyms: ALS10; amyotrophic lateral sclerosis 10; AMYOTROPHIC LATERAL SCLEROSIS 10 WITH OR WITHOUT FRONTOTEMPORAL DEMENTIA
Parent terms: is a amyotrophic lateral sclerosis
Evidence codes: IEA electronic annotation; TAS traceable author statement

Associated genes (3):
- Atxn2 (ataxin 2): implicated via orthology, IEA based on ATXN2 (Hsa)
- Sod1 (superoxide dismutase 1, soluble): implicated via orthology, IEA based on SOD1 (Hsa)
- Tardbp (TAR DNA binding protein): implicated, TAS (Tardbp<tm2.1Neas>) PMID:30625319; TAS (Tardbp<tm1.1Sobue>) PMID:23449777; TAS (Tg(CAG-dsRed2/RNAi:Tardbp)6Zxu) PMID:24616503; 4 more | implicated via orthology, IEA based on TARDBP (Hsa), TBPH (Dme), tdp-1 (Cel)
